microRNA set: response to sodium phosphate (GO:1904383)
Species: Rattus norvegicus
Database: miEAA, GO Annotations indirect mature

microRNAs (2):
- rno-miR-214-3p
- rno-miR-503-5p
